Compound: androstenedione
Species: Homo sapiens
Database: DrugCentral

Targets (4):
- SERPINA6 (serpin family A member 6): pKi 5.76; secreted
- CYP19A1 (cytochrome P450 family 19 subfamily A member 1): pKi 7.7; enzyme
- HSD17B3 (hydroxysteroid 17-beta dehydrogenase 3): pIC50 6.31; enzyme
- SHBG (sex hormone binding globulin): pKd 7.46; secreted
